17-beta hydroxysteroid dehydrogenase 3 deficiency
Saccharomyces cerevisiae S288C, Alliance of Genome Resources disease annotations

A pseudohermaphroditism characterized by undermasculinization in males including hypoplastic-to-normal internal genitalia with female external genitalia and the absence of a prostate, impaired testicular synthesis of testosterone resulting in insufficient formation of dihydrotestosterone during fetal development and resulting in pseudohermaphroditism in males that has material basis in homozygous or compound heterozygous mutation of the HSD17B3 gene on chromosome 9q22.

Identifier: DOID:0112248
Synonyms: 17-alpha ketosteroid reductase deficiency of testis; 17-beta-hydroxysteroid dehydrogenase deficiency; 17-Beta Hydroxysteroid Dehydrogenase III Deficiency; 17-Hydroxysteroid Dehydrogenase Deficiency; 17-ketoreductase deficiency; 17-ketosteroidreductase deficiency
Parent terms: is a autosomal recessive disease; is a gynecomastia; is a steroid inherited metabolic disorder; is a pseudohermaphroditism; is a 46, XY Disorders of Sex Development
Child terms with annotated genes: D-bifunctional protein deficiency (1)
Evidence codes: IEA electronic annotation

Associated genes (1):
- IFA38 (ketoreductase): implicated via orthology, IEA based on HSD17B3 (Hsa), Hsd17b3 (Mmu)

Further genes annotated to more specific terms (1):
FOX2
